Organism: Mus musculus
Source: Gene Ontology annotations
Aspect: biological process
Evidence codes: IDA direct assay; IEA electronic annotation; IMP mutant phenotype

Genes annotated directly (5):
- Crhr1 (corticotropin releasing hormone receptor 1): acts upstream of or within, IMP PMID:11988580 | involved in, IMP PMID:12973355; IMP PMID:15001778
- Hcn1 (hyperpolarization activated cyclic nucleotide gated potassium channel 1): acts upstream of or within, IDA PMID:30886335
- Penk (preproenkephalin): involved in, IEA
- Tmem74 (transmembrane protein 74): acts upstream of or within, IDA PMID:30886335; IMP PMID:30886335
- Zfp212 (Zinc finger protein 212): acts upstream of or within, IMP PMID:34815492

GO term: general adaptation syndrome, behavioral process
The set of behavioral processes that occur as part of the general adaptation syndrome, the response of the body to a strong, stressful stimulus.
Identifier: GO:0051867
Synonyms: behavioral process during general adaptation syndrome; behavioral response during general adaptation syndrome; behavioural process during general adaptation syndrome; behavioural response during general adaptation syndrome; general adaptation syndrome, behavioral response; general adaptation syndrome, behavioural process
Parent terms: is a behavior; part of general adaptation syndrome
